InterPro Predicted Protein Domain Annotations
Organism: Homo sapiens
Source: Harmonizome
Protein domains predicted for gene products based on sequence similarity to known domain signatures

## U1 small nuclear ribonucleoprotein A/U2 small nuclear ribonucleoprotein B''
Genes: SNRPA, SNRPB2

## Ribosomal protein L13, bacterial-type
Genes: MRPL13

## Hydroxymethylglutaryl-CoA reductase, metazoan
Genes: HMGCR

## Adenylyl cyclase-associated protein CAP2
Genes: CAP2

## Ryanodine receptor-related
Genes: ITPR1, ITPR2, ITPR3, RYR1, RYR2, RYR3

## Acyl carrier protein-like
Genes: AASDH, ALDH1L1, ALDH1L2, FASN, NDUFAB1

## Unconventional myosin-IXb
Genes: MYO9B

## 1-acyl-sn-glycerol-3-phosphate acyltransferase
Genes: AGPAT1, AGPAT2

## Trace amine associated receptor 1
Genes: TAAR1

## Ataxin, AXH domain
Genes: ATXN1, HBP1

## Double C2 protein, alpha/beta/gamma
Genes: DOC2A, DOC2B

## Ribosomal protein L39e domain
Genes: RPL39, RPL39L

## Nuclear RNA export factor
Genes: NXF1, NXF2, NXF3, NXF5

## Ribosomal protein L29
Genes: RPL35

## Ribonuclease HII, helix-loop-helix cap domain
Genes: RNASEH2A

## Beta-ketoacyl synthase, C-terminal
Genes: FASN, OXSM

## Glutamate [NMDA] receptor, epsilon subunit, C-terminal
Genes: GRIN2A, GRIN2B, GRIN2C

## Hedgehog, N-terminal signalling domain
Genes: DHH, IHH, SHH

## SKI-interacting protein SKIP, SNW domain
Genes: SNW1

## Alpha N-catenin
Genes: CTNNA2

## GPCR, family 3, gamma-aminobutyric acid receptor, type B2
Genes: GABBR2

## Synapsin-1
Genes: SYN1

## D-isomer specific 2-hydroxyacid dehydrogenase, NAD-binding domain
Genes: CTBP1, CTBP2, GRHPR, PHGDH

## Glycine cleavage T-protein, C-terminal barrel domain
Genes: AMT, DMGDH, IBA57, PDPR, SARDH

## Enamine/imine deaminase YjgF-like
Genes: RIDA

## Prefoldin beta-like
Genes: PDRG1, PFDN1, PFDN2, PFDN4, PFDN6

## DNA topoisomerase, type IA, central
Genes: TOP3A, TOP3B

## WRB/Get1 family
Genes: GET1

## Glyceraldehyde/Erythrose phosphate dehydrogenase family
Genes: GAPDH, GAPDHS

## Ribosomal protein S8e
Genes: RPS8

